PPARD (peroxisome proliferator activated receptor delta)
Homo sapiens, ChEA3 tissue library, ovary

Content: genes co-expressed with the factor in samples of this tissue

Co-expressed genes (300):
CERCAM, RP11-124L9.6, RPS19P6, LL22NC03-22A12.12, MAF, KB-1183D5.16, NAA11, AC006466.5, YTHDF2P1, AC129492.1, RP11-874G11.1, SF3A1, RP11-385M4.2, RNF123, MPC1L, CD247, IGLV10-67, AC006499.2, CBLN3, USF1P1, ANKRD24, IGLV2-18, IL17REL, RP11-346J10.3, KLF2P1,
WIPF1, CD2, POLRMTP1, SAMD11P1, AC115115.4, RP11-363H12.1, IGLV2-33, IGBP1P1, C1DP3, TCEAL2, CTA-440B3.1, ARAP1, RP11-84O12.2, RP11-325M4.2, RP11-552O4.2, RP4-562J12.1, RP11-1360M22.10, OR7E39P, BRWD3, CTD-2014N11.1, RP11-478L17.1, SLX9P1, CLEC4GP1, CTSL3P, UCMA,
HNRNPA1P76, SRP68P2, RANP7, RAD17P1, ABHD17AP5, ARSFP1, OR5J1P, AP000925.2, RP11-14J7.7, ANXA2P1, OR7E105P, PSAT1P1, RP1-281H8.3, AC092646.2, KRT16P4, RPS3AP24, RP11-90H3.2, USP17L5, AMER1, USP17L27, USP17L28, USP17L29, USP17L30, PTGES3P4, CA15P2,
MYMK, RPL29P11, PHB1P8, NUDT10, TREML1, RAP1AP, RP11-382N13.3, RP11-571F15.3, RP11-2J18.1, RP11-146N23.1, C5orf46, UBE2NP1, AC027612.1, RP11-297L17.6, OR13E1P, KCNJ4, RP11-357G3.1, RASGEF1A, IGLV2-34, RP11-174O3.3, AC012501.3, RPL21P43, RP11-130L8.3, AP1B1P1, DRC5,
RP4-635A23.4, RP3-341D10.1, RPS24P6, CFAP53, KRTAP10-8, AC113404.1, FKBP4P1, USP17L12, E2F6P2, AP000721.4, RP11-334A14.2, ACTG1P11, ACTG1P2, CTD-3105H18.18, TPT1P13, RP11-445P17.5, RP11-530A18.1, RP11-411B10.4, RPL23AP21, ONECUT1, RP11-534I8.1, SYF2P2, HECA, RPS4XP10, WWP1P1,
RP11-674I16.1, ZNF296, RPL31P12, RAB42P1, CYGB, RP1-203P18.1, CTC-543D15.1, WDR82P2, BSND, RP11-154P18.2, ALG1L8P, NT5CP1, KCNK7, LUC7L2, KRT8P29, HPS4, PTGDR, NCR2, KIR2DS5, FIS1, FAM50B, DND1P1, RP11-480G7.2, TIAM2, TRBV18,
RP11-411B10.8, ANP32AP1, RP11-262D11.2, AKR1D1P1, RASL12, RP11-451O13.1, OR56A4, RP11-399F4.1, CFAP144, AC108039.3, ASAH2B, RP11-643G16.4, ASS1P12, IGLV10-54, NCKAP5L, ENPP7P6, RTN3P1, MOXD1, TAF5L, RP1-37E16.12, EIF5AP2, FGD2, PMS2P9, LYPD8, RP1-102E24.6,
KDM2B, RP11-2H8.3, IGHV3-22, OSTN, SLC35E1P1, CXXC1, BANF1P3, ESR2, RP11-864N7.2, CCT6P4, CD99L2, RP11-165H4.2, WASF3, ZNF385A, LAPTM4BP1, NPM1P19, AKAP13, VN1R108P, PPIE, EN1, GOLGA6L7, ATP5F1AP10, SRL, CTD-2616J11.11, FOXB2,
OR2K2, IGLVI-70, PPEF1, TERF2IP, PARP12, HMGB1P26, C19orf67, LRRC37A15P, AC092718.1, GAPDHP60, NUFIP1P1, SS18L1, ZMIZ1, PTMAP3, RP11-423E7.1, NIPA2P1, RPEL1, KRTAP5-7, SLC6A4, NAPSA, OR10Q2P, NUBP2, ACTBP7, IGLV4-60, ACD,
RARA, RP11-685B14.1, PMS2P10, RP11-686G8.1, FTH1P10, PA2G4P4, FBXL16, LYL1, RP11-673E1.3, C6orf132, PPM1F, PRDX3P4, BRD7P2, CARMIL2, IGLV1-50, MTMR7, SIT1, PLS3, RPL21P17, PRR13P5, MBD6, RP11-536C10.10, AC092155.1, MPEG1, NPM1P27,
SPOPL, SRSF11, ANKRD61, FMN2, AC007325.3, AC023491.1, RP11-276H19.4, KCTD9P4, CTD-3092A11.1, AC233755.1, SCUBE3, TRBV20-1, RP11-92K2.2, RTL5, SLC35D3, REXO1L12P, CHRDL1, FAM90A17, AZIN2, DLL1, NKG7, IFT54, AC010980.2, CREBBP, RP11-347H15.2,
AC004985.12, DEF6, MAGOH2P, SLC39A6, WDFY2, SLC25A6P5, PIP4K2B, YJU2, PTCHD1, KMT5AP1, TSNAXIP1, TMEM121, ZACN, GUCA1B, R3HDM1, YY1P1, RP11-568G11.4, PIP5K1C, RP11-140L24.4, R3HDM2, ITGBL1, OR52P1, TCIRG1, ST13P15, NAB2
